L-proline import across plasma membrane
Bos taurus, Gene Ontology annotations

The directed movement of L-proline from outside of a cell, across the plasma membrane and into the cytosol.

Identifier: GO:1904271
Synonyms: L-proline import into cell
Parent terms: is a L-proline transmembrane transport; is a proline import across plasma membrane
Aspect: biological process
Evidence codes: IEA electronic annotation; ISS sequence or structural similarity

Genes annotated directly (2):
- SLC38A2 (solute carrier family 38 member 2): involved in, ISS
- SLC6A20 (solute carrier family 6 member 20): involved in, IEA
